Krueppel-associated box domain binding
Homo sapiens, miEAA, miRPathDB GO Molecular function mature

microRNAs (1):
hsa-miR-30a-5p
